Organism: Homo sapiens
Source: DSigDB
Evidence: PubChem bioassay activity

Targets (21):
- GFER (growth factor, augmenter of liver regeneration)
- ALPI (alkaline phosphatase, intestinal)
- RUNX1 (RUNX family transcription factor 1)
- MBD2 (methyl-CpG binding domain protein 2)
- GAA (alpha glucosidase): Potency 6.3096 uM
- CBFB (core-binding factor subunit beta)
- CHRM5 (cholinergic receptor muscarinic 5)
- TDP1 (tyrosyl-DNA phosphodiesterase 1): Potency 16.3601 uM
- RGS8 (regulator of G protein signaling 8)
- DRD1 (dopamine receptor D1)
- RIPK2 (receptor interacting serine/threonine kinase 2)
- POLK (DNA polymerase kappa): Potency 2.6679 uM; Potency 3.5481 uM
- PSIP1 (PC4 and SRSF1 interacting protein 1)
- UHRF1 (ubiquitin like with PHD and ring finger domains 1)
- GNAO1 (G protein subunit alpha o1)
- ERAP1 (endoplasmic reticulum aminopeptidase 1): AC50_uM 9.72 uM
- ERAP2 (endoplasmic reticulum aminopeptidase 2): AbsAC200_uM 3.27 uM
- DLD (dihydrolipoamide dehydrogenase)
- PRMT1 (protein arginine methyltransferase 1)
- NOD2 (nucleotide binding oligomerization domain containing 2)
- HIF1A (hypoxia inducible factor 1 subunit alpha): Potency 10.0 uM

Compound: Esculetin
